Organism: Homo sapiens
Source: DisGeNET, curated associations
Class: Neoplastic Process

Associated genes (70):
- TP53 (tumor protein p53): score 0.51; CTD; 3 papers
- IDH1 (isocitrate dehydrogenase (NADP(+)) 1): score 0.31; CTD; 5 papers
- PTGS2 (prostaglandin-endoperoxide synthase 2): score 0.31; CTD; 1 papers
- ACVR1 (activin A receptor type 1): score 0.30; CTD; 3 papers
- APOD (apolipoprotein D): score 0.30; CTD; 1 papers
- ATP1B2 (ATPase Na+/K+ transporting subunit beta 2): score 0.30; CTD; 1 papers
- ATRX (ATRX chromatin remodeler): score 0.30; CTD; 2 papers
- BMI1 (BMI1 proto-oncogene, polycomb ring finger): score 0.30; CTD; 1 papers
- BRAF (B-Raf proto-oncogene, serine/threonine kinase): score 0.30; CTD; 1 papers
- BRCA2 (BRCA2 DNA repair associated): score 0.30; CTD; 0 papers
- CAT (catalase): score 0.30; CTD; 1 papers
- CDKN2A (cyclin dependent kinase inhibitor 2A): score 0.30; CTD; 2 papers
- CDKN2B (cyclin dependent kinase inhibitor 2B): score 0.30; CTD; 2 papers
- CHI3L1 (chitinase 3 like 1): score 0.30; CTD; 1 papers
- CLCN2 (chloride voltage-gated channel 2): score 0.30; CTD; 1 papers
- CLCN3 (Cl-/H+ antiporter 3): score 0.30; CTD; 1 papers
- CLCN5 (Cl-/H+ antiporter 5): score 0.30; CTD; 1 papers
- CCR4 (C-C motif chemokine receptor 4): score 0.30; CTD; 1 papers
- DMXL1 (Dmx like 1): score 0.30; CTD; 1 papers
- ERBB2 (erb-b2 receptor tyrosine kinase 2): score 0.30; CTD; 0 papers
- FGF2 (fibroblast growth factor 2): score 0.30; CTD; 1 papers
- FGFR1 (fibroblast growth factor receptor 1): score 0.30; CTD; 1 papers
- FTH1 (ferritin heavy chain 1): score 0.30; CTD; 1 papers
- GDNF (glial cell derived neurotrophic factor): score 0.30; CTD; 1 papers
- GSTP1 (glutathione S-transferase pi 1): score 0.30; CTD; 1 papers
- H3-3A (H3.3 histone A): score 0.30; CTD; 2 papers
- HLA-A (major histocompatibility complex, class I, A): score 0.30; CTD; 1 papers
- HLA-B (major histocompatibility complex, class I, B): score 0.30; CTD; 1 papers
- HLA-C (major histocompatibility complex, class I, C): score 0.30; CTD; 1 papers
- HRAS (HRas proto-oncogene, GTPase): score 0.30; CTD; 1 papers
- IL12A (interleukin 12A): score 0.30; CTD; 1 papers
- IL12B (interleukin 12B): score 0.30; CTD; 1 papers
- STMN1 (stathmin 1): score 0.30; CTD; 1 papers
- MDK (midkine): score 0.30; CTD; 1 papers
- MGMT (O-6-methylguanine-DNA methyltransferase): score 0.30; CTD; 3 papers
- MYB (MYB proto-oncogene, transcription factor): score 0.30; CTD; 2 papers
- MYBL1 (MYB proto-oncogene like 1): score 0.30; CTD; 1 papers
- MYLK (myosin light chain kinase): score 0.30; CTD; 1 papers
- NF1 (neurofibromin 1): score 0.30; CTD; 1 papers
- NTRK1 (neurotrophic receptor tyrosine kinase 1): score 0.30; CTD; 1 papers
- NTRK2 (neurotrophic receptor tyrosine kinase 2): score 0.30; CTD; 1 papers
- NTRK3 (neurotrophic receptor tyrosine kinase 3): score 0.30; CTD; 1 papers
- PLK1 (polo like kinase 1): score 0.30; CTD; 1 papers
- PTEN (phosphatase and tensin homolog): score 0.30; CTD; 1 papers
- RAF1 (Raf-1 proto-oncogene, serine/threonine kinase): score 0.30; CTD; 1 papers
- ROS1 (ROS proto-oncogene 1, receptor tyrosine kinase): score 0.30; CTD; 1 papers
- SLC5A5 (solute carrier family 5 member 5): score 0.30; CTD; 1 papers
- SOD1 (superoxide dismutase 1): score 0.30; CTD; 1 papers
- SPP1 (secreted phosphoprotein 1): score 0.30; CTD; 1 papers
- TERT (telomerase reverse transcriptase): score 0.30; CTD; 2 papers
- TFRC (transferrin receptor): score 0.30; CTD; 1 papers
- TNF (tumor necrosis factor): score 0.30; CTD; 1 papers
- TOP2A (DNA topoisomerase II alpha): score 0.30; CTD; 1 papers
- XBP1 (X-box binding protein 1): score 0.30; CTD; 1 papers
- XRCC1 (X-ray repair cross complementing 1): score 0.30; CTD; 1 papers
- H3C2 (H3 clustered histone 2): score 0.30; CTD; 1 papers
- PPM1D (protein phosphatase, Mg2+/Mn2+ dependent 1D): score 0.30; CTD; 1 papers
- TNFSF10 (TNF superfamily member 10): score 0.30; CTD; 2 papers
- QKI (QKI, KH domain containing RNA binding): score 0.30; CTD; 1 papers
- FAM107A (family with sequence similarity 107 member A): score 0.30; CTD; 1 papers
- PHLDB1 (pleckstrin homology like domain family B member 1): score 0.30; CTD; 1 papers
- PSD3 (pleckstrin and Sec7 domain containing 3): score 0.30; CTD; 1 papers
- SUZ12 (SUZ12 polycomb repressive complex 2 subunit): score 0.30; CTD; 1 papers
- TRIM29 (tripartite motif containing 29): score 0.30; CTD; 1 papers
- POT1 (protection of telomeres 1): score 0.30; CTD; 0 papers
- RTEL1 (regulator of telomere elongation helicase 1): score 0.30; CTD; 2 papers
- XAF1 (XIAP associated factor 1): score 0.30; CTD; 1 papers
- FBXW7 (F-box and WD repeat domain containing 7): score 0.30; CTD; 1 papers
- HMGN5 (high mobility group nucleosome binding domain 5): score 0.30; CTD; 1 papers
- CCDC26 (CCDC26 long non-coding RNA): score 0.30; CTD; 1 papers

Disease: mixed gliomas
UMLS: C0259783
